# A431 Cytosol C3 30609389

Organism: Homo sapiens
Source: Enrichr library SubCell BarCode
Set type: proteins located in a subcellular compartment
Resource: http://www.subcellbarcode.org/

Genes (16):
- ARPP19 (cAMP regulated phosphoprotein 19)
- IRAK4 (interleukin 1 receptor associated kinase 4)
- FNBP1 (formin binding protein 1)
- GPSM1 (G protein signaling modulator 1)
- PTPN6 (protein tyrosine phosphatase non-receptor type 6)
- ARFGAP2 (ARF GTPase activating protein 2)
- RIPK1 (receptor interacting serine/threonine kinase 1)
- NT5C3B (5'-nucleotidase, cytosolic IIIB)
- CARD16 (caspase recruitment domain family member 16)
- SEC13 (SEC13 homolog, nuclear pore and COPII component)
- NECAB3 (N-terminal EF-hand calcium binding protein 3)
- IFIH1 (interferon induced with helicase C domain 1)
- CTPS2 (CTP synthase 2)
- MX1 (MX dynamin like GTPase 1)
- CEP41 (centrosomal protein 41)
- CBL (Cbl proto-oncogene)
